circadian regulation of gene expression (GO:0032922)
Mus musculus, miEAA, GO Annotations indirect mature

microRNAs (172):
mmu-let-7b-5p, mmu-let-7d-5p, mmu-miR-106a-5p, mmu-miR-106b-5p, mmu-miR-10a-5p, mmu-miR-10b-5p, mmu-miR-1187, mmu-miR-1192, mmu-miR-1195, mmu-miR-1198-5p, mmu-miR-1199-5p, mmu-miR-122-5p, mmu-miR-124-3p, mmu-miR-125a-3p, mmu-miR-125a-5p, mmu-miR-125b-5p, mmu-miR-1264-3p, mmu-miR-126a-5p, mmu-miR-128-3p, mmu-miR-129-5p, mmu-miR-130a-3p, mmu-miR-130b-3p, mmu-miR-132-3p, mmu-miR-136-5p, mmu-miR-138-5p,
mmu-miR-139-5p, mmu-miR-142a-3p, mmu-miR-145a-5p, mmu-miR-146a-5p, mmu-miR-146b-5p, mmu-miR-149-5p, mmu-miR-150-5p, mmu-miR-155-5p, mmu-miR-15a-5p, mmu-miR-17-5p, mmu-miR-181a-5p, mmu-miR-185-5p, mmu-miR-186-5p, mmu-miR-1894-5p, mmu-miR-1905, mmu-miR-190a-5p, mmu-miR-1941-3p, mmu-miR-1958, mmu-miR-195a-5p, mmu-miR-1968-5p, mmu-miR-199a-5p, mmu-miR-19a-3p, mmu-miR-19b-3p, mmu-miR-200a-3p, mmu-miR-204-5p,
mmu-miR-206-3p, mmu-miR-20a-5p, mmu-miR-20b-5p, mmu-miR-214-3p, mmu-miR-217-5p, mmu-miR-22-3p, mmu-miR-223-3p, mmu-miR-24-3p, mmu-miR-26a-5p, mmu-miR-27a-3p, mmu-miR-27a-5p, mmu-miR-27b-3p, mmu-miR-291b-3p, mmu-miR-297a-5p, mmu-miR-297b-3p, mmu-miR-29b-3p, mmu-miR-301a-3p, mmu-miR-301b-3p, mmu-miR-3064-3p, mmu-miR-3065-5p, mmu-miR-3072-3p, mmu-miR-3082-5p, mmu-miR-3089-5p, mmu-miR-30e-5p, mmu-miR-3100-3p,
mmu-miR-3102-5p, mmu-miR-323-3p, mmu-miR-324-3p, mmu-miR-329-3p, mmu-miR-33-5p, mmu-miR-335-3p, mmu-miR-339-5p, mmu-miR-340-5p, mmu-miR-342-3p, mmu-miR-344d-3p, mmu-miR-344e-3p, mmu-miR-344f-5p, mmu-miR-346-5p, mmu-miR-3473a, mmu-miR-34a-5p, mmu-miR-34b-5p, mmu-miR-3618-3p, mmu-miR-362-3p, mmu-miR-362-5p, mmu-miR-363-5p, mmu-miR-375-3p, mmu-miR-377-3p, mmu-miR-384-3p, mmu-miR-3960, mmu-miR-410-3p,
mmu-miR-425-5p, mmu-miR-431-5p, mmu-miR-452-3p, mmu-miR-466a-3p, mmu-miR-466a-5p, mmu-miR-466b-5p, mmu-miR-466c-5p, mmu-miR-466d-3p, mmu-miR-466d-5p, mmu-miR-466e-3p, mmu-miR-466e-5p, mmu-miR-466f-3p, mmu-miR-466i-3p, mmu-miR-466i-5p, mmu-miR-466k, mmu-miR-466l-3p, mmu-miR-466l-5p, mmu-miR-466m-3p, mmu-miR-466n-3p, mmu-miR-466o-3p, mmu-miR-466o-5p, mmu-miR-466p-5p, mmu-miR-466q, mmu-miR-467b-5p, mmu-miR-467e-5p,
mmu-miR-467f, mmu-miR-467g, mmu-miR-467h, mmu-miR-468-3p, mmu-miR-495-3p, mmu-miR-5098, mmu-miR-5101, mmu-miR-511-3p, mmu-miR-5128, mmu-miR-541-5p, mmu-miR-542-3p, mmu-miR-574-5p, mmu-miR-6393, mmu-miR-669a-3-3p, mmu-miR-669a-3p, mmu-miR-669c-3p, mmu-miR-669e-5p, mmu-miR-669f-3p, mmu-miR-669h-3p, mmu-miR-669k-3p, mmu-miR-669m-3p, mmu-miR-669n, mmu-miR-669o-3p, mmu-miR-672-3p, mmu-miR-679-5p,
mmu-miR-692, mmu-miR-696, mmu-miR-7013-3p, mmu-miR-702-3p, mmu-miR-706, mmu-miR-721, mmu-miR-741-3p, mmu-miR-742-3p, mmu-miR-743a-3p, mmu-miR-743b-3p, mmu-miR-7578, mmu-miR-758-3p, mmu-miR-761, mmu-miR-7a-5p, mmu-miR-7b-5p, mmu-miR-802-5p, mmu-miR-804, mmu-miR-875-3p, mmu-miR-876-5p, mmu-miR-882, mmu-miR-9-5p, mmu-miR-93-5p
